ZC3H11A (part 2 of 4)
Homo sapiens, Harmonizome dataset ENCODE Transcription Factor Targets

zinc finger CCCH-type containing 11A.  (NCBI Entrez Gene Database, 9877)

Link: http://www.ncbi.nlm.nih.gov/gene/9877
Set type: transcription factor
Association: target gene-transcription factor associations by binding of transcription factor near transcription start site of gene
Measurement: transcription factor DNA-binding by ChIP-seq

Genes, continued:
EPHB6, EPHX2, EPM2A, EPM2AIP1, EPN1, EPOP, EPOR, EPPIN, EPRS1, EPS15, ERAL1, ERAP1, ERBB2, ERBB3, ERBIN, ERC1, ERCC1, ERCC3, ERCC4, ERCC5, ERCC6, ERCC6L, ERF, ERG28, ERGIC2,
ERGIC3, ERI1, ERI2, ERI3, ERICH1, ERICH2, ERICH6, ERICH6B, ERLEC1, ERLIN1, ERLIN2, ERMAP, ERMARD, ERMN, ERN1, ERO1B, ERP29, ERP44, ERRFI1, ESAM, ESCO1, ESCO2, ESD, ESF1, ESPL1,
ESPN, ESR2, ESRRA, ESS2, ESYT1, ESYT2, ETAA1, ETF1, ETFB, ETFDH, ETFRF1, ETNK1, ETS2, ETV1, ETV2, ETV3, ETV4, ETV5, ETV6, EVA1B, EVI5, EVI5L, EWSR1, EXD1, EXD2,
EXD3, EXO1, EXOC2, EXOC3, EXOC3-AS1, EXOC3L1, EXOC4, EXOC7, EXOG, EXOSC1, EXOSC10, EXOSC3, EXOSC4, EXOSC5, EXOSC6, EXOSC7, EXOSC8, EXOSC9, EXPH5, EXT1, EXT2, EXTL2, EXTL3, EYA3, EZH1,
EZH2, EZR, F11R, F2R, F2RL3, F3, F8, FAABTP, FAAP100, FAAP20, FAAP24, FABP12, FABP5P3, FADD, FADS1, FADS3, FADS6, FAF1, FAF2, FAHD1, FAHD2A, FAM111A, FAM114A2, FAM117A, FAM120A,
FAM120B, FAM124B, FAM131A, FAM133B, FAM13B, FAM149B1, FAM151B, FAM156A, FAM161A, FAM161B, FAM162A, FAM167B, FAM168A, FAM168B, FAM171A1, FAM171A2, FAM174A, FAM174C, FAM177A1, FAM178B, FAM185A, FAM187B, FAM199X, FAM20B, FAM216A,
FAM217B, FAM219B, FAM220A, FAM221B, FAM222A, FAM222B, FAM227B, FAM228B, FAM229B, FAM234A, FAM234B, FAM241A, FAM24A, FAM24B, FAM24B-CUZD1, FAM32A, FAM3A, FAM3C, FAM43A, FAM47E, FAM50B, FAM53A, FAM53B, FAM53C, FAM76A,
FAM76B, FAM78A, FAM89A, FAM89B, FAM8A1, FAN1, FANCA, FANCC, FANCD2, FANCE, FANCF, FANCG, FANCI, FANCL, FANCM, FAR1, FARS2, FARSA, FAS, FASN, FASTK, FASTKD1, FASTKD3, FASTKD4, FASTKD5,
FAU, FAXDC2, FBF1, FBH1, FBL, FBP2, FBXL13, FBXL14, FBXL15, FBXL17, FBXL18, FBXL19, FBXL19-AS1, FBXL22, FBXL3, FBXL4, FBXL8, FBXL9P, FBXO11, FBXO15, FBXO21, FBXO22, FBXO24, FBXO27, FBXO28,
FBXO30, FBXO31, FBXO34, FBXO36, FBXO38, FBXO4, FBXO42, FBXO43, FBXO45, FBXO46, FBXO48, FBXO5, FBXO6, FBXO7, FBXO8, FBXO9, FBXW11, FBXW2, FBXW4, FBXW5, FBXW7, FBXW8, FBXW9, FCGR2A, FCHO1,
FCHO2, FCHSD1, FCHSD2, FCN3, FCSK, FDFT1, FDPS, FDX1, FDXACB1, FDXR, FEM1A, FEM1B, FEM1C, FEN1, FERMT3, FERRY3, FES, FFAR1, FGD6, FGF1, FGF13, FGF18, FGF19, FGF2, FGF21,
FGF5, FGF7, FGF8, FGF9, FGFBP3, FGFR1OP2, FGFR2, FGFR3, FGFR4, FH, FHIP1B, FHIP2B, FHIT, FHL3, FHOD1, FHOD3, FIBCD1, FIBP, FICD, FIGNL1, FIMP1, FIRRM, FIS1, FITM2, FIZ1,
FJX1, FKBP10, FKBP14, FKBP15, FKBP2, FKBP3, FKBP5, FKBP7, FKBP8, FKBP9, FKBPL, FLACC1, FLII, FLJ13224, FLJ21408, FLJ22184, FLJ30679, FLJ33534, FLJ36000, FLJ36777, FLJ37035, FLJ42351, FLJ44511, FLNA, FLNB,
FLNC, FLOT1, FLOT2, FLT3LG, FLVCR1, FLVCR1-DT, FLYWCH1, FLYWCH2, FMC1, FMNL1, FMNL3, FNBP1, FNBP1L, FNBP4, FNDC11, FNDC3A, FNDC3B, FNDC5, FNDC8, FNIP1, FNTA, FNTB, FOS, FOSB, FOSL1,
FOSL2, FOXA1, FOXA3, FOXD2, FOXH1, FOXJ1, FOXJ2, FOXJ3, FOXK1, FOXK2, FOXL2, FOXL2NB, FOXM1, FOXN2, FOXO3, FOXP1, FOXP4, FOXQ1, FOXRED1, FOXRED2, FOXS1, FPGT, FPGT-TNNI3K, FPR3, FRA10AC1,
FRAT1, FRAT2, FRG1, FRG1BP, FRK, FRMD6-AS1, FRS2, FRS3, FRYL, FSAF1, FSBP, FSCN1, FSD1, FSD1L, FSIP1, FTH1, FTL, FTO, FTSJ1, FTSJ3, FTX, FUBP1, FUCA1, FUCA2, FUNDC2,
FURIN, FUS, FUT1, FUT2BP, FUT4, FUT7, FUT8, FXR1, FXR2, FXYD3, FXYD5, FXYD7, FYB2, FYCO1, FYRD1, FYTTD1, FZD1, FZD2, FZD4, FZD5, FZD7, FZD8, FZD9, FZR1, G0S2,
G2E3, G3BP1, G3BP2, G6PC3, G6PD, GAA, GAB1, GAB2, GAB3, GABARAP, GABARAPL1, GABPA, GABPB1, GABPB1-IT1, GABPB2, GABRE, GABRQ, GAD1, GADD45A, GADD45B, GADD45G, GADD45GIP1, GAK, GAL3ST4, GALC,
GALE, GALK1, GALK2, GALNS, GALNT10, GALNT11, GALNT2, GALNT4, GALNT5, GALNT7, GALNTL5, GALP, GALT, GAN, GANAB, GANC, GAPDH, GAPVD1, GAR1, GAREM1, GARIN5A, GARRE1, GARS1, GART, GAS2L1,
GAS5, GAS6, GAS7, GASK1B, GATA3, GATAD1, GATAD2A, GATAD2B, GATB, GATC, GATD3, GBA1, GBA1LP, GBE1, GBF1, GBGT1, GBP2, GBP3, GBP4, GBX1, GCC1, GCC2, GCDH, GCFC2, GCG,
GCH1, GCHFR, GCLC, GCLM, GCN1, GCSAM, GDAP1, GDAP1L1, GDE1, GDF1, GDF15, GDF2, GDF5, GDF9, GDI2, GDPD1, GDPD3, GDPD5, GDPGP1, GEMIN2, GEMIN4, GEMIN5, GEMIN7, GEMIN8, GEMIN8P4,
GET1, GET4, GFER, GFI1B, GFM1, GFM2, GFOD2, GFOD3P, GFPT1, GFUS, GGA1, GGA2, GGA3, GGACT, GGCT, GGCX, GGH, GGN, GGNBP1, GGNBP2, GGPS1, GGT7, GH1, GH2, GHITM,
GHR, GHRL, GID4, GID8, GIGYF2, GIMAP3P, GIMAP5, GIMAP8, GIMD1, GIN1, GINM1, GINS1, GINS3, GINS4, GIPC1, GIPC3, GIPR, GIT1, GIT2, GJA8, GJC2, GJD3, GK, GLA, GLB1,
GLB1L, GLB1L2, GLCCI1, GLCE, GLE1, GLG1, GLI1, GLI2, GLI4, GLIPR1L2, GLIPR2, GLIS2, GLMN, GLO1, GLOD4, GLOD5, GLRA1, GLRX, GLRX2, GLRX3, GLRX5, GLT8D1, GLTP, GLTPD2, GLUD1,
GLUL, GLYCTK, GLYR1, GM2A, GMCL1, GMDS, GMEB1, GMEB2, GMFB, GMIP, GMNC, GMNN, GMPPA, GMPPB, GMPR, GMPR2, GMPS, GNA13, GNA14, GNAI3, GNAO1, GNAO1-AS1, GNAQ, GNAS, GNAZ,
GNB1, GNB1L, GNB2, GNG10, GNG2, GNG3, GNG5, GNG8, GNL2, GNL3L, GNPAT, GNPDA1, GNPDA2, GNPTAB, GNPTG, GNRHR2, GOLGA1, GOLGA2, GOLGA4, GOLGA5, GOLGA7, GOLGA8B, GOLGB1, GOLIM4, GOLM2,
GOLPH3, GOLPH3L, GOLT1A, GON4L, GON7, GOPC, GORAB, GORASP1, GORASP2, GOSR1, GOSR2, GOT1, GOT1L1, GOT2, GP1BB, GP6, GPAA1, GPALPP1, GPAM, GPAT4, GPATCH1, GPATCH11, GPATCH2L, GPATCH4, GPATCH8,
GPBP1, GPBP1L1, GPC5, GPD1L, GPER1, GPHN, GPI, GPKOW, GPN2, GPN3, GPR107, GPR108, GPR137, GPR142, GPR153, GPR160, GPR176, GPR180, GPR19, GPR3, GPR35, GPR45, GPR63, GPR78, GPR85,
GPRASP2, GPRC5B, GPRC5C, GPRIN1, GPS2, GPSM1, GPSM2, GPX4, GPX8, GRAMD1A, GRB10, GRB2, GRHPR, GRIK4, GRIN2A, GRIN2B, GRIN2C, GRIN3B, GRINA, GRIPAP1, GRK2, GRK4, GRK5, GRK6, GRM8,
GRN, GRPEL1, GRPEL2, GRTP1, GSDMD, GSE1, GSK3A, GSK3B, GSN, GSPT1, GSR, GSS, GSTA4, GSTCD, GSTK1, GSTM1, GSTM4, GSTO1, GSTP1, GSTZ1, GTF2A1, GTF2A2, GTF2E1, GTF2E2, GTF2F1,
GTF2F2, GTF2H1, GTF2H2, GTF2H2C, GTF2H2C_2, GTF2H3, GTF2H5, GTF2I, GTF3C1, GTF3C2, GTF3C3, GTF3C4, GTF3C5, GTF3C6, GTPBP10, GTPBP2, GTPBP3, GTPBP4, GTPBP8, GTSE1, GTSE1-DT, GTSF1, GUCA1B, GUCD1, GUCY1B2,
GUF1, GUK1, GULP1, GUSB, GUSBP1, GXYLT1, GYG1, GYPA, GYPC, GYS1, GZF1, H1-0, H1-1, H1-10, H1-10-AS1, H1-2, H1-4, H2AC11, H2AC12, H2AC13, H2AC15, H2AC17, H2AC20, H2AC21, H2AC25,
H2AC4, H2AC6, H2AC7, H2AX, H2AZ2, H2BC11, H2BC12, H2BC13, H2BC15, H2BC17, H2BC21, H2BC26, H2BC4, H2BC5, H2BC7, H3-3A, H3-3B, H3C1, H3C10, H3C2, H3C4, H3P6, H4C1, H4C11, H4C2,
H4C3, H4C4, H4C5, H4C8, H4C9, H6PD, HACD1, HACD2, HACD3, HACE1, HADH, HADHA, HADHB, HAGH, HAMP, HAPLN2, HAPSTR1, HARBI1, HARS1, HARS2, HAS2, HASPIN, HAT1, HAUS1, HAUS2,
HAUS3, HAUS4, HAUS5, HAUS7, HAUS8, HAX1, HBB, HBBP1, HBE1, HBEGF, HBM, HBP1, HBQ1, HBS1L, HCAR1, HCCS, HCFC1, HCFC1R1, HCFC2, HCG11, HCG18, HCG25, HCN3, HCRT, HCRTR1,
HDAC1, HDAC11, HDAC2, HDAC3, HDAC4, HDAC5, HDAC6, HDAC7, HDAC8, HDDC2, HDDC3, HDGF, HDGFL2, HDHD2, HDHD5-AS1, HDLBP, HEATR1, HEATR3, HEATR5A, HEATR5B, HEATR6, HEBP2, HECA, HECTD1, HECTD2,
HECTD3, HELLS, HELQ, HELZ, HEMGN, HEMK1, HEPH, HERC1, HERC3, HERC4, HERPUD1, HERPUD2, HES1, HES2, HES3, HES4, HES5, HES6, HES7, HEXB, HEXD, HEXIM1, HEXIM2, HEY2, HEYL,
HFE, HGFAC, HGS, HGSNAT, HHEX, HIBADH, HIBCH, HIC1, HID1, HIF1A, HIF1AN, HIGD1A, HIGD2A, HIGD2B, HIKESHI, HILPDA, HINFP, HINT1, HINT3, HIPK1, HIPK2, HIPK3, HIRA, HIRIP3, HIVEP1,
HJURP, HJV, HK1, HK2, HLA-E, HLCS, HLTF, HM13, HMBOX1, HMBS, HMCES, HMG20A, HMG20B, HMGA1, HMGB1, HMGB2, HMGB3, HMGCL, HMGCR, HMGN1, HMGN2, HMGN3, HMGN4, HMGXB3, HMGXB4,
HMMR, HMOX2, HMX3, HNF1B, HNMT, HNRNPA0, HNRNPA1, HNRNPA1L2, HNRNPA1P10, HNRNPA2B1, HNRNPA3, HNRNPAB, HNRNPC, HNRNPD, HNRNPDL, HNRNPF, HNRNPH1, HNRNPH2, HNRNPH3, HNRNPK, HNRNPL, HNRNPLL, HNRNPM, HNRNPR, HNRNPU,
HNRNPUL1, HNRNPUL2, HNRNPUL2-BSCL2, HOMER1, HOMEZ, HOOK2, HOOK3, HOXA10, HOXA3, HOXB2, HOXB3, HOXB4, HOXB5, HOXB6, HOXB9, HOXC10, HOXC4, HOXC5, HOXC6, HOXC9, HOXD12, HP1BP3, HPCA, HPCAL1, HPD,
HPN, HPRT1, HPS3, HPS4, HPS5, HPS6, HPSE, HRAS, HRC, HROB, HS1BP3, HS2ST1, HS3ST2, HS3ST3B1, HS6ST1, HSBP1, HSCB, HSD11B1L, HSD17B1, HSD17B11, HSD17B14, HSD17B4, HSD17B6, HSD3B7, HSDL2,
HSF1, HSF2, HSF2BP, HSP90AA1, HSP90AB1, HSP90B1, HSPA13, HSPA14, HSPA1L, HSPA4, HSPA4L, HSPA5, HSPA8, HSPA9, HSPB1, HSPB6, HSPB9, HSPBAP1, HSPBP1, HSPD1, HSPE1, HSPE1-MOB4, HSPG2, HTATIP2, HTATSF1,
HTR1A, HTR5A, HTR7, HTRA2, HTT, HTT-AS, HUS1, HUS1B, HYAL2, HYAL3, HYCC2, HYKK, HYOU1, HYPK, IAH1, IARS1, IARS2, IBA57, IBTK, ICA1, ICAM1, ICAM4, ICAM5, ICE1, ICE2,
ICMT, ICOSLG, ID1, ID2, ID3, IDE, IDH1, IDH2, IDH3G, IDI1, IDNK, IDS, IDUA, IER2, IER3, IER3IP1, IER5, IER5L, IFFO1, IFI27L1, IFI30, IFI35, IFI6, IFIT2, IFITM3,
IFNAR1, IFNAR2, IFNG, IFNGR1, IFNGR2, IFRD2, IFT122, IFT140, IFT20, IFT25, IFT38, IFT46, IFT52, IFT56, IFT70A, IFT70B, IFT80, IFT81, IFT88, IFTAP, IGBP1, IGF1R, IGF2BP1, IGF2BP2, IGF2BP3,
IGF2R, IGFBP3, IGFBP4, IGFBP5, IGFBP6, IGFLR1, IGHMBP2, IGSF8, IGSF9, IK, IKBIP, IKBKB, IKBKE, IKBKG, IKZF1, IKZF4, IKZF5, IL10RA, IL10RB, IL11RA, IL12B, IL12RB1, IL13RA1, IL15RA, IL17D,
IL17RA, IL17RC, IL18RAP, IL1A, IL1R2, IL20, IL20RB, IL27, IL27RA, IL36B, IL36G, IL40, IL4I1, IL6, IL6R, IL6ST, ILF2, ILF3, ILK, ILKAP, ILRUN, IMMP1L, IMMP2L, IMMT, IMP3,
IMP4, IMPA1, IMPA2, IMPACT, IMPDH1, INA, INAFM1, INCA1, ING1, ING2, ING3, ING4, ING5, INHBE, INIP, INKA1, INKA2, INO80, INO80B, INO80B-WBP1, INO80C, INO80D, INO80E, INPP4A, INPP5A,
INPP5B, INPP5E, INPP5F, INPP5K, INPPL1, INSIG1, INSIG2, INSM2, INSRR, INSYN2B, INTS1, INTS10, INTS12, INTS13, INTS14, INTS15, INTS3, INTS4, INTS5, INTS6, INTS6L, INTS7, INTS8, INTS9, INTU,
INVS, IP6K2, IPMK, IPO11, IPO13, IPO4, IPO7, IPO8, IPO9, IPPK, IQCC, IQCE, IQCH, IQCK, IQGAP1, IQGAP2, IQUB, IRAG1, IRAG1-AS1, IRAG2, IRAK1, IRAK2, IRAK4, IRF1, IRF2,
IRF2BP1, IRF2BP2, IRF2BPL, IRF3, IRF6, IRF7, IRF9, IRGM, IRGQ, IRS2, IRX5, ISCA1, ISCA2, ISCU, ISG20, ISG20L2, ISL2, ISLR2, ISOC1, ISOC2, IST1, ISY1, ISY1-RAB43, ISYNA1, ITCH,
ITFG1, ITFG2, ITGA3, ITGA4, ITGA5, ITGA8, ITGAV, ITGAX, ITGB1, ITGB1BP1, ITGB3BP, ITGB6, ITIH1, ITLN1, ITPA, ITPK1, ITPKA, ITPKC, ITPR1, ITPR2, ITPR3, ITPRID2, ITPRIPL1, ITPRIPL2, ITSN1,
ITSN2, IVNS1ABP, IWS1, IZUMO1, IZUMO4, JADE1, JADE2, JAGN1, JAK1, JAK2, JARID2, JDP2, JKAMP, JMJD1C, JMJD4, JMJD6, JMJD7, JMJD7-PLA2G4B, JMJD8, JMY, JOSD1, JOSD2, JPT1, JPT2, JPX,
JRK, JRKL, JTB, JUN, JUNB, JUND, JUP, KANK2, KANK3, KANSL2, KANSL3, KARS1, KAT2B, KAT5, KAT6A, KAT6B, KAT7, KAT8, KATNA1, KATNAL1, KATNB1, KATNBL1, KATNIP, KAZALD1, KBTBD2,
KBTBD3, KBTBD4, KBTBD6, KBTBD8, KCNA7, KCNAB2, KCNB1, KCNC3, KCNE1, KCNG3, KCNH1, KCNH2, KCNH4, KCNJ18, KCNJ4, KCNJ6, KCNK13, KCNK4, KCNK5, KCNK6, KCNN4, KCNQ1OT1, KCNQ3, KCNT1, KCTD10,
KCTD11, KCTD12, KCTD13, KCTD15, KCTD18, KCTD19, KCTD2, KCTD20, KCTD21, KCTD3, KCTD5, KCTD6, KCTD7, KCTD9, KDELR1, KDELR2, KDF1, KDM1A, KDM1B, KDM2A, KDM2B, KDM3A, KDM3B, KDM4A, KDM4D,
KDM5A, KDM5B, KDM5C, KDM6A, KDM6B, KDM7A, KDM8, KDSR, KEAP1, KEL, KGD4, KHDC1, KHDRBS1, KHDRBS3, KHK, KHSRP, KIAA0040, KIAA0232, KIAA0319L, KIAA0513, KIAA0586, KIAA0825, KIAA1143, KIAA1191, KIAA1328,
KIAA1586, KIAA1958, KICS2, KIF11, KIF13A, KIF13B, KIF14, KIF15, KIF16B, KIF17, KIF18A, KIF18B, KIF1B, KIF1C, KIF20A, KIF20B, KIF21A, KIF22, KIF23, KIF24, KIF26A, KIF26B, KIF27, KIF2A, KIF2C,
KIF3A, KIF3B, KIF4A, KIF5B, KIF9, KIFAP3, KIFBP, KIFC2, KIFC3, KIN, KIRREL1, KIRREL2, KISS1R, KIT, KLC1, KLC2, KLC3, KLC4, KLF1, KLF10, KLF11, KLF13, KLF15, KLF16, KLF3,
KLF5, KLF6, KLF9, KLHDC1, KLHDC10, KLHDC2, KLHDC3, KLHDC4, KLHDC8B, KLHDC9, KLHL12, KLHL15, KLHL17, KLHL18, KLHL2, KLHL20, KLHL21, KLHL22, KLHL24, KLHL26, KLHL27, KLHL32, KLHL40, KLHL5, KLHL7,
KLHL8, KLK1, KLK8, KLLN, KMT2A, KMT2B, KMT2C, KMT2D, KMT2E, KMT5A, KMT5B, KNL1, KNOP1, KNSTRN, KNTC1, KPNA1, KPNA2, KPNA3, KPNA6, KPNB1, KPTN, KRABD3, KRABD5, KRAS, KRCC1,
KRI1, KRIT1, KRR1, KRT10, KRT10-AS1, KRT18, KRT19, KRT8, KRTAP10-6, KRTAP2-4, KRTCAP2, KTI12, KTN1, KTN1-AS1, KXD1, KYAT1, KYAT3, KYNU, L1CAM, L1TD1, L2HGDH, L3HYPDH, L3MBTL2, L3MBTL3, LACTB2,
LACTBL1, LAGE3, LAMA3, LAMA5, LAMB2, LAMB3, LAMC3, LAMP1, LAMTOR1, LAMTOR2, LAMTOR3, LAMTOR4, LAMTOR5, LANCL2, LAP3, LAPTM4A, LAPTM4B, LARP1B, LARP4, LARP7, LARS1, LARS2, LAS1L, LASP1, LATS1,
LBH, LBR, LBX2, LCA5, LCA5L, LCAT, LCLAT1, LCMT2, LCN15, LCN2, LCN8, LCOR, LCORL, LCP1, LDAH, LDB1, LDHA, LDHC, LDLR, LDLRAD3, LDLRAD4, LDLRAP1, LEKR1, LEMD2, LEMD3,
LENG1, LENG8, LENG9, LEO1, LEPR, LEPROT, LEPROTL1, LETM1, LETM2, LETMD1, LGALS1, LGALS8-AS1, LGI4, LGR4, LGR6, LHFPL2, LHFPL4, LHFPL5, LHPP, LHX3, LIAS, LIF, LIG1, LIG3, LIG4,
LIMD1, LIMK1, LIMK2, LIMS1, LIN28B, LIN52, LIN54, LIN9, LINC00052, LINC00173, LINC00200, LINC00235, LINC00254, LINC00265, LINC00273, LINC00324, LINC00339, LINC00466, LINC00467, LINC00471, LINC00475, LINC00482, LINC00526, LINC00574, LINC01011,
LINC01465, LINC01547, LINC01558, LINC01600, LINC01816, LINC01963, LINC02210, LINC02716, LINC02870, LINC02875, LINC02897, LINC02908, LINGO1, LINS1, LIPC, LIPT1, LIPT2, LIX1, LKAAEAR1, LLGL1, LLGL2, LLPH, LMAN2, LMBR1, LMBRD1,
LMF2, LMLN, LMNA, LMNB1, LMNB2, LMNTD2, LMO1, LMO2, LMOD1, LMOD3, LMTK2, LMTK3, LNPEP, LNPK, LNX1, LOC100128076, LOC100129046, LOC100129518, LOC100129917, LOC100130417, LOC100130691, LOC100130987, LOC100130992, LOC100131347, LOC100131496,
LOC100131564, LOC100132111, LOC100132352, LOC100132356, LOC100133315, LOC100268168, LOC100270746, LOC100287015, LOC100287036, LOC100287042, LOC100287944, LOC100288069, LOC100288181, LOC100288842, LOC100288846, LOC100289230, LOC100289361, LOC100289495, LOC100289511, LOC100289561, LOC100294362, LOC100379224, LOC100499484, LOC100505478, LOC100505549,
LOC100505622, LOC100505658, LOC100505666, LOC100505767, LOC100505795, LOC100505835, LOC100506023, LOC100506083, LOC100506178, LOC100506368, LOC100506469, LOC100506688, LOC100506746, LOC100506804, LOC100506844, LOC100507053, LOC100507217, LOC100507250, LOC100507346, LOC100507373, LOC100507377, LOC100507462, LOC100507501, LOC100507557, LOC100507564,
LOC100507634, LOC100630918, LOC100630923, LOC113230, LOC143666, LOC145783, LOC145845, LOC148413, LOC148696, LOC150776, LOC151174, LOC153684, LOC200772, LOC283194, LOC283731, LOC283856, LOC283922, LOC284023, LOC284632, LOC284837, LOC284865, LOC285626, LOC286059, LOC286190, LOC286367,
LOC339874, LOC344967, LOC374443, LOC389247, LOC389705, LOC391322, LOC399815, LOC401052, LOC440028, LOC440600, LOC440700, LOC63930, LOC642236, LOC642852, LOC643339, LOC643387, LOC643770, LOC644145, LOC644656, LOC644961, LOC645513, LOC646626, LOC647323, LOC648691, LOC652276,
LOC653486, LOC727710, LOC728175, LOC728613, LOC728730, LOC728739, LOC728743, LOC728752, LOC729506, LOC730101, LOC81691, LOC93622, LONP1, LONP2, LONRF1, LOXHD1, LOXL3, LPAR1, LPAR3, LPCAT1, LPCAT2, LPCAT3, LPCAT4, LPGAT1, LPIN1,
LPIN2, LPIN3, LPXN, LRBA, LRCH1, LRCH3, LRCH4, LRFN2, LRFN4, LRG1, LRGUK, LRIF1, LRIG2, LRP1, LRP10, LRP11, LRP12, LRP4, LRP5, LRP6, LRPAP1, LRPPRC, LRR1, LRRC1, LRRC10B,
LRRC14, LRRC15, LRRC20, LRRC23, LRRC24, LRRC27, LRRC28, LRRC32, LRRC36, LRRC37A3, LRRC3C, LRRC40, LRRC41, LRRC42, LRRC45, LRRC46, LRRC47, LRRC4C, LRRC56, LRRC57, LRRC58, LRRC59, LRRC61, LRRC66, LRRC71,
LRRC75B, LRRC8A, LRRC8B, LRRC8C, LRRC8C-DT, LRRC8D, LRRCC1, LRRFIP2, LRRIQ3, LRRN3, LRTOMT, LRWD1, LSG1, LSM10, LSM11, LSM12, LSM14A, LSM14B, LSM2, LSM3, LSM4, LSM5, LSM6, LSM7, LSMEM1,
LSR, LSS, LTA4H, LTAP1, LTB, LTB4R2, LTBP1, LTBP2, LTBP4, LTK, LTN1, LTO1, LUC7L, LUC7L2, LUC7L3, LURAP1, LUZP1, LUZP6, LY75, LYAR, LYL1, LYN, LYPD3, LYPD4, LYPLA2,
LYPLAL1, LYRM1, LYRM4, LYRM7, LYRM9, LYSET, LYSMD1, LYSMD3, LYZL6, LZIC, LZTFL1, LZTR1, LZTS2, M6PR, MACC1, MACF1, MACIR, MACO1, MACROD1, MACROH2A1, MAD1L1, MAD2L1, MAD2L1BP, MAD2L2, MADD,
MAEA, MAF1, MAFA, MAFB, MAFF, MAFG, MAFG-AS1, MAGEB2, MAGEF1, MAGI3, MAGOH, MAGOHB, MAIP1, MAK, MAK16, MALAT1, MALSU1, MAML1, MAML2, MAMSTR, MAN1A1, MAN1A2, MAN1B1, MAN1C1, MAN2A1,
MAN2A2, MAN2B1, MAN2B2, MAN2C1, MANBA, MANBAL, MANEAL, MAP1A, MAP1B, MAP1LC3B, MAP1LC3B2, MAP1S, MAP2K1, MAP2K4, MAP2K5, MAP2K7, MAP3K10, MAP3K11, MAP3K12, MAP3K14, MAP3K20, MAP3K3, MAP3K4, MAP3K5, MAP3K6,
MAP3K7, MAP3K8, MAP4, MAP4K1, MAP4K2, MAP4K3, MAP4K4, MAP4K5, MAP7, MAP7D1, MAPDA, MAPK1, MAPK11, MAPK13, MAPK15, MAPK1IP1L, MAPK3, MAPK6, MAPK7, MAPK8IP1, MAPK8IP3, MAPK9, MAPKAP1, MAPKAPK3, MAPKAPK5,
MAPKAPK5-AS1, MAPKBP1, MAPRE1, MAPT, MARCHF2, MARCHF3, MARCHF5, MARCHF6, MARCHF7, MARCHF9, MARCKS, MARCKSL1, MARF1, MARK2, MARK3, MARS1, MARS2, MAST1, MAST2, MASTL, MAT1A, MAT2A, MAT2B, MATCAP1, MATCAP2,
MATN2, MATN4, MATR3, MAU2, MAX, MAZ, MBD1, MBD2, MBD3, MBD4, MBD5, MBD6, MBIP, MBLAC1, MBLAC2, MBNL1, MBNL2, MBOAT1, MBOAT2, MBOAT7, MBTD1, MBTPS1, MBTPS2, MC3R, MC5R,
MCAM, MCAT, MCCC1, MCCC2, MCEE, MCF2L2, MCFD2, MCIDAS, MCL1, MCM10, MCM3AP, MCM3AP-AS1, MCM4, MCM5, MCM6, MCM7, MCMBP, MCOLN1, MCPH1, MCRIP1, MCRIP2, MCRS1, MCTS1, MCU, MCUB,
MCUR1, MDC1, MDH1, MDH2, MDM2, MDM4, MDP1, ME1, ME2, MEA1, MEAF6, MEAK7, MECOM, MECP2, MECR, MED1, MED10, MED11, MED12, MED13, MED13L, MED14, MED15, MED16, MED17,
MED18, MED19, MED20, MED22, MED23, MED25, MED26, MED27, MED29, MED30, MED4, MED7, MED8, MED9, MEF2A, MEF2B, MEF2D, MEG3, MEGF10, MEGF8, MEI4, MEIG1, MEIOB, MEIS1, MEIS2,
MELK, MELTF, MEMO1, MEN1, MEPCE, MERTK, MESD, MESP2, METAP1, METAP1D, METAP2, METTL1, METTL13, METTL14, METTL15, METTL17, METTL18, METTL21A, METTL22, METTL23, METTL25, METTL25B, METTL26, METTL27, METTL2A,
METTL2B, METTL3, METTL4, METTL5, METTL6, METTL8, METTL9, MEX3B, MEX3C, MFAP1, MFAP3, MFAP3L, MFGE8, MFHAS1, MFN1, MFN2, MFSD1, MFSD11, MFSD12, MFSD2B, MFSD8, MGA, MGAT2, MGAT4B, MGAT5,
MGAT5B, MGC12916, MGC16275, MGC72080, MGME1, MGRN1, MGST2, MGST3, MIA2, MIA3, MIB1, MIB2, MICAL1, MICAL2, MICAL3, MICALL2, MICOS13, MICU1, MID1IP1, MIDEAS, MIDN, MIEF1, MIEF2, MIEN1, MIER1,
MIER2, MIF, MIF4GD, MIGA1, MIGA2, MIIP, MIMS1, MIMS2, MINDY1, MINDY2, MINDY3, MINDY4, MINPP1, MIOS, MIPEP, MIPOL1, MIR10A, MIR1181, MIR1199, MIR1204, MIR1205, MIR1207, MIR1208, MIR1224, MIR1253,
MIR1260B, MIR1281, MIR1282, MIR1284, MIR1288, MIR129-1, MIR1292, MIR1306, MIR130A, MIR130B, MIR132, MIR1324, MIR138-1, MIR141, MIR142, MIR143, MIR144, MIR145, MIR1469, MIR146B, MIR1470, MIR148A, MIR150, MIR153-1, MIR1537,
MIR1538, MIR1539, MIR17, MIR17HG, MIR181C, MIR181D, MIR187, MIR18A, MIR1908, MIR191, MIR1914, MIR1915, MIR1915HG, MIR192, MIR193A, MIR195, MIR196A1, MIR199B, MIR19A, MIR19B1, MIR200C, MIR20A, MIR21, MIR210, MIR210HG,
MIR212, MIR22, MIR223, MIR22HG, MIR24-2, MIR25, MIR27A, MIR2861, MIR29A, MIR301B, MIR3065, MIR30B, MIR3128, MIR3143, MIR3154, MIR3155A, MIR3155B, MIR3162, MIR3175, MIR3178, MIR3184, MIR3185, MIR3187, MIR3188, MIR3189,
MIR3190, MIR3191, MIR3193, MIR3199-1, MIR3199-2, MIR320A, MIR320B1, MIR330, MIR338, MIR33B, MIR3529, MIR3610, MIR3613, MIR3615, MIR3618, MIR3619, MIR3648-1, MIR3649, MIR3651, MIR3652, MIR3654, MIR3655, MIR3656, MIR3661, MIR3664,
MIR3667HG, MIR3678, MIR3684, MIR3687-1, MIR3912, MIR3917, MIR3925, MIR3928, MIR3936HG, MIR3939, MIR3960, MIR423, MIR425, MIR4253, MIR4257, MIR4258, MIR4322, MIR4323, MIR4426, MIR4427, MIR4434, MIR4435-1, MIR4435-2, MIR4442, MIR4443,
MIR4449, MIR4453, MIR4453HG, MIR4461, MIR4466, MIR4469, MIR4470, MIR4479, MIR4488, MIR449A, MIR449B, MIR449C, MIR4505, MIR4513, MIR4514, MIR4515, MIR4519, MIR451A, MIR451B, MIR4521, MIR4522, MIR4523, MIR4530, MIR4633, MIR4645,
MIR4646, MIR4647, MIR4648, MIR4651, MIR4658, MIR4664, MIR4665, MIR4666A, MIR4668, MIR4672, MIR4674, MIR4678, MIR4683, MIR4687, MIR4690, MIR4695, MIR4706, MIR4707, MIR4710, MIR4716, MIR4727, MIR4732, MIR4733, MIR4734, MIR4736,
MIR4738, MIR4739, MIR4740, MIR4741, MIR4751, MIR4754, MIR4757, MIR4761, MIR4766, MIR4769, MIR4779, MIR4781, MIR4784, MIR4785, MIR4792, MIR484, MIR497, MIR499A, MIR550A1, MIR550B1, MIR570, MIR589, MIR611, MIR614, MIR615,
MIR632, MIR636, MIR638, MIR639, MIR647, MIR648, MIR659, MIR663A, MIR663B, MIR7-2, MIR718, MIR759, MIR760, MIR762, MIR769, MIR770, MIR92A1, MIR92B, MIR93, MIR933, MIR937, MIRLET7BHG, MIRLET7I, MIS12, MIS18A
